microRNA set: synaptic receptor adaptor activity (GO:0030160)
Species: Homo sapiens
Database: miEAA, GO Annotations indirect mature

microRNAs (45):
- hsa-miR-423-5p
- hsa-miR-3184-5p
- hsa-miR-574-5p
- hsa-miR-4433b-5p
- hsa-miR-548au-3p
- hsa-miR-140-3p
- hsa-miR-6734-5p
- hsa-miR-3127-3p
- hsa-miR-567
- hsa-miR-4743-5p
- hsa-miR-552-3p
- hsa-miR-6738-5p
- hsa-miR-223-5p
- hsa-miR-4667-3p
- hsa-miR-4657
- hsa-miR-5693
- hsa-miR-891a-3p
- hsa-miR-6781-5p
- hsa-miR-128-2-5p
- hsa-miR-1914-3p
- hsa-miR-4433a-5p
- hsa-miR-299-3p
- hsa-miR-769-5p
- hsa-miR-6790-5p
- hsa-miR-155-5p
- hsa-miR-335-5p
- hsa-miR-4646-3p
- hsa-miR-1470
- hsa-miR-449a
- hsa-miR-449b-5p
- hsa-miR-34a-5p
- hsa-miR-4658
- hsa-miR-6756-3p
- hsa-miR-3688-5p
- hsa-miR-3659
- hsa-miR-4491
- hsa-miR-5194
- hsa-miR-128-1-5p
- hsa-miR-125a-3p
- hsa-let-7e-5p
- hsa-miR-297
- hsa-miR-1307-3p
- hsa-miR-4469
- hsa-miR-34c-5p
- hsa-miR-4786-5p
